Organism: Homo sapiens
Source: miEAA, NPInter mature

microRNAs (20):
- hsa-miR-103a-2-5p
- hsa-miR-10b-3p
- hsa-miR-1237-3p
- hsa-miR-1248
- hsa-miR-1281
- hsa-miR-148a-3p
- hsa-miR-185-3p
- hsa-miR-186-3p
- hsa-miR-1909-3p
- hsa-miR-2053
- hsa-miR-224-3p
- hsa-miR-3147
- hsa-miR-3182
- hsa-miR-34a-3p
- hsa-miR-4260
- hsa-miR-4261
- hsa-miR-511-5p
- hsa-miR-522-3p
- hsa-miR-578
- hsa-miR-628-3p

microRNA set: C6orf106
